Transcription factor: ASCL4 (achaete-scute family bHLH transcription factor 4)
Species: Homo sapiens
Database: ChEA3, GTEx co-expression library
Content: the 300 genes whose expression follows the factor's most closely across GTEx samples

Co-expressed genes (300):
KRT32, KRT82, KRT28, PRR9, PSORS1C2, DSG4, HOXC13, CALHM4, KRT35, KRT36, LY6G6D, S100A3, KRT39, KRT75, KRT27, GPRC5D, VSIG8, NEU2, KRT73, KRT25, KRT33B, KRT33A, KRTAP11-1, KRT31, TGM6,
KRT26, LYG2, KRT81, KRT86, KRTAP1-1, KRT71, KRT34, ACTBL2, KRT85, KRTAP2-2, KRTAP1-4, KRTAP10-10, KRTAP17-1, KRTAP26-1, LRRC15, KRTAP1-3, KRTAP3-3, KRTAP10-5, KRTAP2-1, KRT74, KRTAP12-1, KRTAP10-9, KRT83, KRTAP10-3, DLX4,
KRTAP10-11, KRTAP10-6, KRTAP10-2, KRTAP10-12, KRTAP12-2, TCHH, KRTAP10-4, KRTAP2-4, ARSH, KRTAP10-8, FABP9, KRTAP24-1, KRTAP3-2, KRTAP4-8, KRTAP16-1, KRTAP4-9, KRTAP9-3, KRTAP23-1, HEPHL1, KRTAP29-1, KRTAP10-1, KRT87P, KRTAP5-3, KRTAP2-3, PLA2G2E,
KRT40, KRTAP4-7, KRTAP4-4, KRTAP5-5, DNASE1L2, LINC00868, KRTAP1-5, KRTAP9-8, KRTAP4-3, KRTAP4-2, KRTAP12-3, KRTAP3-1, KRTAP9-4, KRTAP4-1, KRTAP4-11, KRTAP5-4, KRTAP13-2, KRTAP5-8, SP6, KRTAP19-1, KRTAP5-7, KRTAP4-5, DLX3, KRTAP13-1, KRTAP5-10,
KRTAP4-12, KRTAP9-9, KRTAP12-4, SRMS, TCHHL1, KRTAP19-4, KRT38, KRTAP4-6, KRTAP8-1, KRT37, KRTAP5-11, IL38, KRTAP9-2, MT4, KRTAP19-3, KRTAP5-2, KRTAP19-5, KRT72, KRTAP9-7, PLA2G2F, MSX2, KRTAP5-6, FOXN1, LINC00504, LCE3C,
KRTAP5-1, KRTAP5-9, CST6, HOXC13-AS, FGF22, MYCN, DAPL1, GSDMA, BPIFC, KRTAP9-6, OTUB2, HR, LINC00640, EDDM13, TRPV3, CPA4, PNLIPRP3, OTOP1, KRTAP19-7, TYR, SOX21, KRT80, EPHB3, TFAP2A, CAPN12,
EFNA3, CALML5, NKPD1, CXCL14, MLANA, RNF39, APCDD1, CA6, LYPD6B, LIPM, VANGL2, ZAR1, KRT17, XKRX, TRPM1, KCNK7, FRMPD1, CTSV, SERPINB5, LGALS7, PKP1, CTNNBIP1, TMEM45A, KLK7, IL17RE,
SPTSSB, LYPD5, TINCR, BLMH, KRTAP9-1, ABCA12, PERP, ASPRV1, PSAPL1, CARD18, IRX2, SPPL3, SDR9C7, KRT14, DSC3, DMKN, CASZ1, DLX2, CWH43, KLK5, SACK1C, PLA2G4E, RDH12, DCD, RASSF10,
CAPNS2, CLDN1, LY6G6C, GAN, SNHG28, ATP6V0A4, CALML3, SLC12A2, NIPAL4, COL17A1, FAM110A, TMPRSS13, SACK1G, DSG1, GJA1, KRTDAP, ATP6V1C2, PADI3, PLA2G4E-AS1, DEGS2, KRT73-AS1, TUFT1, KRT10, GATA3, THEM5,
KLC3, ARHGEF19, SLC39A2, DEGS1, SDC1, DSC1, WFDC5, ABHD12B, JUP, DSP, IGFL2, KRT1, WNT3, SERPINA12, GJB3, POU2F3, PLA2G4F, RPLP1, ZNF385A, ABCA4, PARD6G, PPFIBP2, CXADR, IFFO2, ALOXE3,
ACER1, AADACL2, POF1B, ZNF750, IL20RA, LIPK, CDSN, HS3ST6, HELT, KPLCE, LAMTOR4, NECTIN4, TP63, SDR42E1, RNF227, EFNA4, PKP3, TRIM29, ADGRF4, LINC02247, LORICRIN, LCE6A, PMEL, ANKRD35, ALOX12B,
KRT23, TREX2, IRF6, SBSN, TMEM86A, TMEM254, CD1A, GJB4, LCE2C, TGM5, CYP4F22, LCE2B, CD207, NXPH4, TET3, BNIPL, CAMSAP3, IL37, ACVR2A, BICD2, ARHGEF37, ELOVL4, VAV3, CDHR1, LCE1C
